plasma lipoprotein particle assembly (GO:0034377)
Rattus norvegicus, miEAA, GO Annotations indirect mature

microRNAs (1):
rno-miR-30a-5p
